# RNA polymerase II general transcription initiation factor binding (GO:0001091)

Organism: Homo sapiens
Source: miEAA, GO Annotations indirect mature

microRNAs (225):
hsa-let-7b-5p, hsa-miR-1-3p, hsa-miR-106a-3p, hsa-miR-1178-5p, hsa-miR-1197, hsa-miR-122-5p, hsa-miR-124-3p, hsa-miR-1265, hsa-miR-1275, hsa-miR-1276, hsa-miR-1277-5p, hsa-miR-1297, hsa-miR-136-3p, hsa-miR-143-5p, hsa-miR-147a, hsa-miR-155-5p, hsa-miR-16-2-3p, hsa-miR-16-5p, hsa-miR-181b-2-3p, hsa-miR-181b-3p, hsa-miR-185-5p, hsa-miR-190a-3p, hsa-miR-1910-3p, hsa-miR-192-3p, hsa-miR-195-3p,
hsa-miR-205-3p, hsa-miR-205-5p, hsa-miR-21-5p, hsa-miR-211-3p, hsa-miR-2110, hsa-miR-2115-3p, hsa-miR-219b-3p, hsa-miR-223-5p, hsa-miR-24-3p, hsa-miR-2467-3p, hsa-miR-25-3p, hsa-miR-26a-5p, hsa-miR-26b-5p, hsa-miR-297, hsa-miR-299-3p, hsa-miR-29c-5p, hsa-miR-302f, hsa-miR-30c-1-3p, hsa-miR-30c-2-3p, hsa-miR-31-5p, hsa-miR-3135b, hsa-miR-3148, hsa-miR-3149, hsa-miR-3153, hsa-miR-3160-3p,
hsa-miR-3160-5p, hsa-miR-3178, hsa-miR-3189-5p, hsa-miR-3190-5p, hsa-miR-32-5p, hsa-miR-320a-3p, hsa-miR-326, hsa-miR-330-5p, hsa-miR-335-5p, hsa-miR-338-5p, hsa-miR-34a-5p, hsa-miR-361-5p, hsa-miR-3612, hsa-miR-363-3p, hsa-miR-3652, hsa-miR-3658, hsa-miR-367-3p, hsa-miR-3677-5p, hsa-miR-3689d, hsa-miR-377-5p, hsa-miR-381-3p, hsa-miR-383-3p, hsa-miR-3924, hsa-miR-3926, hsa-miR-3943,
hsa-miR-410-3p, hsa-miR-423-5p, hsa-miR-424-5p, hsa-miR-4270, hsa-miR-4271, hsa-miR-4284, hsa-miR-4293, hsa-miR-4307, hsa-miR-4311, hsa-miR-4324, hsa-miR-4420, hsa-miR-4422, hsa-miR-4430, hsa-miR-4441, hsa-miR-4443, hsa-miR-4460, hsa-miR-4465, hsa-miR-4480, hsa-miR-4486, hsa-miR-4487, hsa-miR-4491, hsa-miR-4493, hsa-miR-4505, hsa-miR-4508, hsa-miR-4524a-3p,
hsa-miR-4524b-3p, hsa-miR-4525, hsa-miR-455-3p, hsa-miR-4642, hsa-miR-4644, hsa-miR-4657, hsa-miR-4662a-5p, hsa-miR-4665-5p, hsa-miR-4667-5p, hsa-miR-4668-3p, hsa-miR-4668-5p, hsa-miR-4693-3p, hsa-miR-4696, hsa-miR-4700-5p, hsa-miR-4723-5p, hsa-miR-4725-3p, hsa-miR-4727-3p, hsa-miR-4728-3p, hsa-miR-4758-3p, hsa-miR-4776-3p, hsa-miR-4778-3p, hsa-miR-4786-5p, hsa-miR-488-5p, hsa-miR-491-5p, hsa-miR-494-3p,
hsa-miR-5002-5p, hsa-miR-5004-5p, hsa-miR-5010-3p, hsa-miR-5010-5p, hsa-miR-5011-5p, hsa-miR-504-3p, hsa-miR-511-3p, hsa-miR-517-5p, hsa-miR-5193, hsa-miR-548ac, hsa-miR-548bb-3p, hsa-miR-548c-3p, hsa-miR-548d-3p, hsa-miR-548e-5p, hsa-miR-548h-3p, hsa-miR-548s, hsa-miR-548z, hsa-miR-552-3p, hsa-miR-558, hsa-miR-5586-3p, hsa-miR-5589-3p, hsa-miR-567, hsa-miR-5680, hsa-miR-5684, hsa-miR-5692a,
hsa-miR-5692b, hsa-miR-5692c, hsa-miR-5693, hsa-miR-5697, hsa-miR-5698, hsa-miR-5699-5p, hsa-miR-5702, hsa-miR-5787, hsa-miR-583, hsa-miR-586, hsa-miR-589-3p, hsa-miR-603, hsa-miR-6076, hsa-miR-6086, hsa-miR-6134, hsa-miR-615-3p, hsa-miR-6165, hsa-miR-625-5p, hsa-miR-637, hsa-miR-647, hsa-miR-6499-3p, hsa-miR-650, hsa-miR-6507-5p, hsa-miR-6508-5p, hsa-miR-651-3p,
hsa-miR-6511a-5p, hsa-miR-6516-5p, hsa-miR-659-3p, hsa-miR-660-3p, hsa-miR-663b, hsa-miR-665, hsa-miR-6715b-3p, hsa-miR-6731-5p, hsa-miR-6733-5p, hsa-miR-6739-5p, hsa-miR-675-3p, hsa-miR-6754-5p, hsa-miR-6758-5p, hsa-miR-6760-5p, hsa-miR-6761-5p, hsa-miR-6780b-5p, hsa-miR-6786-3p, hsa-miR-6788-5p, hsa-miR-6797-3p, hsa-miR-6809-3p, hsa-miR-6818-5p, hsa-miR-6842-3p, hsa-miR-6851-5p, hsa-miR-6856-5p, hsa-miR-6867-5p,
hsa-miR-6868-3p, hsa-miR-6870-5p, hsa-miR-6871-5p, hsa-miR-6878-5p, hsa-miR-6880-5p, hsa-miR-7-5p, hsa-miR-7111-5p, hsa-miR-7154-3p, hsa-miR-7155-5p, hsa-miR-7515, hsa-miR-765, hsa-miR-7847-3p, hsa-miR-7977, hsa-miR-8067, hsa-miR-8068, hsa-miR-8080, hsa-miR-8085, hsa-miR-8089, hsa-miR-8485, hsa-miR-92a-1-5p, hsa-miR-92a-2-5p, hsa-miR-92a-3p, hsa-miR-92b-3p, hsa-miR-95-5p, hsa-miR-96-5p
